Organism: Drosophila melanogaster
Source: FlyBase metabolic pathways

Members (13):
- ttv (tout-velu)
- GlcAT-I (Glucuronyltransferase I)
- oxt (peptide O-xylosyltransferase)
- beta4GalT7 (beta-4-galactosyltransferase 7)
- sotv (sister of tout-velu)
- Hs6st (Heparan sulfate 6-O-sulfotransferase)
- sfl (sulfateless)
- Hs2st (Heparan sulfate 2-O-sulfotransferase)
- Hs3st-B (Heparan sulfate 3-O sulfotransferase-B)
- botv (brother of tout-velu)
- Hs3st-A (Heparan sulfate 3-O sulfotransferase-A)
- beta3GalTII (beta-1,3-Galactosyltransferase II)
- Hsepi (Heparan sulfate C5-epimerase)

Pathway: Heparan sulfate proteoglycan biosynthesis (GAHSB)
Identifier: FBgg0002062
Parent terms: subgroup of Protein o-glycosylation (POGLY)
